# chromatin (GO:0000785)

Organism: Mus musculus
Source: miEAA, GO Annotations indirect mature

microRNAs (383):
mmu-miR-466f, mmu-miR-5113, mmu-miR-466i-3p, mmu-miR-3061-3p, mmu-miR-467g, mmu-miR-380-3p, mmu-miR-302b-3p, mmu-miR-466o-3p, mmu-miR-759, mmu-miR-544-3p, mmu-miR-219a-5p, mmu-miR-3086-3p, mmu-miR-181b-5p, mmu-miR-466h-5p, mmu-miR-3089-5p, mmu-miR-466q, mmu-miR-497a-5p, mmu-miR-590-3p, mmu-miR-3098-5p, mmu-miR-743a-3p, mmu-miR-1896, mmu-miR-5099, mmu-miR-212-5p, mmu-miR-5119, mmu-miR-5121,
mmu-miR-17-3p, mmu-miR-20a-5p, mmu-miR-1b-5p, mmu-miR-743b-3p, mmu-miR-7116-3p, mmu-miR-669b-5p, mmu-miR-2136, mmu-miR-466a-5p, mmu-miR-142a-3p, mmu-miR-1938, mmu-miR-101b-3p, mmu-let-7c-5p, mmu-miR-1930-5p, mmu-miR-1251-5p, mmu-miR-539-3p, mmu-miR-532-5p, mmu-miR-149-5p, mmu-miR-181a-5p, mmu-miR-691, mmu-miR-449c-5p, mmu-let-7b-5p, mmu-miR-466d-3p, mmu-miR-145a-5p, mmu-miR-297b-5p, mmu-miR-5101,
mmu-miR-1943-5p, mmu-miR-19a-3p, mmu-miR-3473d, mmu-miR-3091-3p, mmu-miR-20b-5p, mmu-miR-34b-5p, mmu-miR-301a-3p, mmu-miR-10a-3p, mmu-miR-92a-3p, mmu-miR-466p-3p, mmu-miR-107-3p, mmu-miR-1903, mmu-miR-9-5p, mmu-miR-340-5p, mmu-miR-362-3p, mmu-miR-466l-3p, mmu-miR-3065-5p, mmu-miR-541-5p, mmu-miR-450b-5p, mmu-miR-18a-5p, mmu-miR-129-5p, mmu-miR-653-5p, mmu-miR-199a-3p, mmu-miR-351-5p, mmu-miR-302d-3p,
mmu-miR-713, mmu-miR-669n, mmu-miR-763, mmu-miR-376b-3p, mmu-miR-26a-5p, mmu-miR-377-3p, mmu-miR-452-3p, mmu-miR-34a-5p, mmu-miR-3473c, mmu-miR-295-5p, mmu-miR-5127, mmu-miR-296-5p, mmu-miR-546, mmu-miR-320-3p, mmu-miR-6951-3p, mmu-miR-692, mmu-miR-669m-3p, mmu-miR-704, mmu-miR-124-3p, mmu-miR-466j, mmu-miR-466m-5p, mmu-miR-325-3p, mmu-miR-200c-3p, mmu-miR-493-3p, mmu-miR-302a-3p,
mmu-miR-497b, mmu-miR-1970, mmu-miR-466d-5p, mmu-miR-1191a, mmu-miR-5125, mmu-miR-598-3p, mmu-miR-490-3p, mmu-miR-1192, mmu-miR-1947-5p, mmu-miR-543-3p, mmu-miR-295-3p, mmu-miR-804, mmu-miR-1897-5p, mmu-miR-296-3p, mmu-miR-690, mmu-miR-3473a, mmu-miR-694, mmu-miR-3471, mmu-miR-290a-5p, mmu-miR-696, mmu-miR-105, mmu-miR-484, mmu-miR-3110-5p, mmu-miR-3079-5p, mmu-miR-129-1-3p,
mmu-miR-449b, mmu-miR-758-3p, mmu-miR-338-5p, mmu-miR-421-3p, mmu-miR-7685-5p, mmu-miR-298-5p, mmu-miR-134-5p, mmu-miR-2861, mmu-miR-721, mmu-miR-674-5p, mmu-miR-684, mmu-miR-144-3p, mmu-miR-181c-5p, mmu-miR-875-5p, mmu-miR-195a-5p, mmu-miR-294-5p, mmu-miR-1839-3p, mmu-miR-451a, mmu-miR-217-5p, mmu-miR-466b-3p, mmu-miR-10b-5p, mmu-miR-712-5p, mmu-miR-1194, mmu-miR-200a-3p, mmu-miR-125b-1-3p,
mmu-miR-344e-3p, mmu-miR-183-5p, mmu-miR-592-5p, mmu-miR-338-3p, mmu-miR-374c-5p, mmu-miR-503-5p, mmu-miR-762, mmu-miR-669f-3p, mmu-miR-5046, mmu-miR-1936, mmu-miR-511-3p, mmu-miR-344c-3p, mmu-miR-297c-5p, mmu-miR-1264-3p, mmu-miR-27a-5p, mmu-miR-138-5p, mmu-miR-466c-3p, mmu-miR-677-5p, mmu-miR-1927, mmu-miR-6940-3p, mmu-miR-410-3p, mmu-miR-133a-3p, mmu-miR-223-3p, mmu-miR-568, mmu-miR-211-5p,
mmu-miR-429-3p, mmu-miR-132-3p, mmu-miR-128-3p, mmu-miR-344-3p, mmu-miR-1843a-5p, mmu-miR-3475-3p, mmu-miR-3102-3p, mmu-miR-10a-5p, mmu-miR-6901-3p, mmu-miR-17-5p, mmu-miR-412-3p, mmu-miR-1942, mmu-miR-362-5p, mmu-miR-203-3p, mmu-miR-130b-3p, mmu-miR-126a-3p, mmu-miR-16-5p, mmu-miR-192-5p, mmu-miR-93-5p, mmu-miR-3474, mmu-miR-19b-3p, mmu-miR-3082-5p, mmu-miR-214-3p, mmu-miR-221-3p, mmu-miR-137-3p,
mmu-miR-23b-3p, mmu-miR-495-3p, mmu-miR-324-3p, mmu-miR-1298-5p, mmu-miR-1839-5p, mmu-miR-199a-5p, mmu-miR-376a-3p, mmu-miR-344f-3p, mmu-miR-182-5p, mmu-miR-599, mmu-miR-190a-5p, mmu-miR-1954, mmu-miR-449a-5p, mmu-miR-150-5p, mmu-miR-23a-3p, mmu-miR-185-5p, mmu-miR-141-3p, mmu-miR-31-5p, mmu-miR-335-3p, mmu-miR-342-3p, mmu-miR-466e-5p, mmu-miR-3083-5p, mmu-miR-491-5p, mmu-miR-125a-5p, mmu-miR-709,
mmu-miR-106a-5p, mmu-miR-22-3p, mmu-miR-34c-5p, mmu-miR-5116, mmu-miR-297b-3p, mmu-miR-421-5p, mmu-miR-29b-3p, mmu-miR-501-3p, mmu-miR-875-3p, mmu-miR-882, mmu-miR-434-3p, mmu-miR-124-5p, mmu-miR-466g, mmu-miR-300-3p, mmu-miR-7a-5p, mmu-miR-130a-3p, mmu-miR-346-5p, mmu-miR-7a-1-3p, mmu-miR-1958, mmu-miR-30e-5p, mmu-miR-3066-5p, mmu-miR-5110, mmu-miR-181d-5p, mmu-miR-673-3p, mmu-miR-329-3p,
mmu-miR-7b-5p, mmu-miR-29a-3p, mmu-miR-339-5p, mmu-miR-369-3p, mmu-miR-30c-5p, mmu-miR-1a-3p, mmu-miR-3097-3p, mmu-miR-126a-5p, mmu-miR-215-5p, mmu-miR-425-5p, mmu-miR-7578, mmu-miR-27a-3p, mmu-miR-5135, mmu-miR-3062-5p, mmu-miR-466k, mmu-miR-1929-5p, mmu-miR-291a-3p, mmu-miR-466e-3p, mmu-miR-23b-5p, mmu-miR-125b-5p, mmu-miR-686, mmu-miR-669d-5p, mmu-miR-1928, mmu-miR-384-3p, mmu-miR-216a-5p,
mmu-miR-466m-3p, mmu-miR-672-5p, mmu-miR-540-3p, mmu-miR-3082-3p, mmu-miR-675-3p, mmu-miR-21a-5p, mmu-miR-1199-5p, mmu-miR-7650-3p, mmu-miR-881-3p, mmu-miR-291b-3p, mmu-miR-139-5p, mmu-miR-7a-2-3p, mmu-miR-466l-5p, mmu-miR-3967, mmu-miR-297a-5p, mmu-miR-717, mmu-miR-1894-5p, mmu-miR-301b-3p, mmu-miR-106b-5p, mmu-miR-186-5p, mmu-miR-146b-5p, mmu-miR-742-3p, mmu-miR-335-5p, mmu-miR-1b-3p, mmu-miR-3105-3p,
mmu-miR-5114, mmu-miR-3074-5p, mmu-miR-3087-3p, mmu-miR-136-5p, mmu-miR-1948-3p, mmu-miR-33-5p, mmu-miR-363-5p, mmu-miR-200b-3p, mmu-miR-500-3p, mmu-miR-466o-5p, mmu-miR-3071-5p, mmu-miR-452-5p, mmu-miR-15a-5p, mmu-miR-3470b, mmu-miR-3064-5p, mmu-miR-188-5p, mmu-miR-466a-3p, mmu-miR-204-5p, mmu-miR-470-5p, mmu-miR-1971, mmu-miR-376c-3p, mmu-miR-669m-5p, mmu-miR-222-3p, mmu-miR-210-3p, mmu-miR-466i-5p,
mmu-miR-1969, mmu-miR-466c-5p, mmu-miR-466p-5p, mmu-miR-344d-3p, mmu-miR-27b-3p, mmu-miR-206-3p, mmu-miR-1195, mmu-miR-467f, mmu-miR-29c-3p, mmu-miR-381-3p, mmu-miR-201-5p, mmu-miR-350-3p, mmu-miR-5098, mmu-miR-133b-3p, mmu-miR-146a-5p, mmu-miR-292a-5p, mmu-miR-145b, mmu-miR-344f-5p, mmu-miR-5133, mmu-miR-155-5p, mmu-miR-1187, mmu-miR-760-3p, mmu-miR-3108-5p, mmu-miR-24-3p, mmu-miR-101a-3p,
mmu-miR-582-5p, mmu-miR-453, mmu-miR-5123, mmu-miR-135a-5p, mmu-miR-466n-5p, mmu-miR-3104-3p, mmu-miR-876-5p, mmu-miR-135b-5p, mmu-miR-344g-3p, mmu-miR-669c-3p, mmu-miR-466n-3p, mmu-miR-665-3p, mmu-miR-1197-3p, mmu-miR-666-5p, mmu-miR-363-3p, mmu-miR-1981-5p, mmu-miR-140-5p, mmu-miR-703, mmu-miR-374b-5p, mmu-miR-1198-5p, mmu-miR-466f-3p, mmu-miR-129-2-3p, mmu-miR-706, mmu-miR-3085-3p, mmu-miR-466b-5p,
mmu-miR-294-3p, mmu-miR-122-5p, mmu-miR-455-3p, mmu-miR-140-3p, mmu-miR-18b-5p, mmu-miR-194-5p, mmu-miR-1983, mmu-miR-511-5p
